Relations of Homo sapiens MAP1A in curated interaction databases, through Pathway Commons

MAP1A interacts with ABCF3 (BioGRID) [PMID 33961781]; ACTA1 (HPRD) [PMID 7820861]; ACTB (BioGRID) [PMID 7820861]; ACTG1 (HPRD) [PMID 7820861]; AKR7L (BioGRID) [PMID 33961781]; AP1G1 (BioGRID/HPRD) [PMID 10747088, 11418592]; APBB1 (IntAct) [PMID 24284412]; ARAF (BioGRID) [PMID 33961781]; ARHGEF11 (HPRD) [PMID 16478718]; ATF2 (BIND) [PMID 15546613]; ATOH1 (BioGRID) [PMID 27542412]; B2M (IntAct) [PMID 28169297]; BAG5 (BioGRID) [PMID 32850835]; BMI1 (IntAct) [PMID 34316702]; BRD1 (BioGRID) [PMID 31753913]; C2CD6 (BioGRID) [PMID 33961781]; CACNB4 (IntAct/HPRD) [PMID 16525042]; CAPN10 (BioGRID) [PMID 33961781]; CCDC71 (BioGRID) [PMID 33961781]; CFH (BioGRID) [PMID 34943047]; CGAS (BioGRID) [PMID 30471916]; CREB1 (BIND) [PMID 15688015]; CTBP1 (IntAct) [PMID 31041561]; CUL7 (BioGRID) [PMID 31343991]; DCAF15 (BioGRID) [PMID 31452512].
MAP1A interacts with DCTN1 (BioGRID) [PMID 34079125]; DDX55 (BioGRID) [PMID 33961781]; DIDO1 (BioGRID) [PMID 33961781]; DISC1 (IntAct/BioGRID/HPRD) [PMID 12812986]; DLG1 (BioGRID/HPRD) [PMID 9786987]; DLG2 (BioGRID/HPRD) [PMID 9786987]; DLG4 (BioGRID/HPRD) [PMID 9786987]; E2F1 (BIND) [PMID 11799066, 11799067]; E2F4 (BIND) [PMID 11799066, 11799067, 15525513, 15782160]; FAM153B (IntAct/BioGRID) [PMID 28514442]; FAM153CP (BioGRID) [PMID 33961781]; FTSJ3 (BioGRID) [PMID 33961781]; GARS1 (BioGRID) [PMID 33961781]; GGA1 (BioGRID) [PMID 10747088]; GGA2 (BioGRID) [PMID 10747088]; GNL2 (BioGRID) [PMID 33961781]; GPM6A (BioGRID) [PMID 33961781]; GRB2 (IntAct/BioGRID) [PMID 20936779]; GRIN2B (BioGRID) [PMID 33000527]; GSK3A (BioGRID) [PMID 36779422]; GSK3B (BioGRID) [PMID 36779422]; HSPA1A (BioGRID) [PMID 33961781]; HSPA1B (BioGRID) [PMID 33961781]; HSPA7 (BioGRID) [PMID 33961781]; HTR2A (IntAct/DIP/HPRD) [PMID 16537434].
MAP1A interacts with IFIT1B (IntAct/BioGRID) [PMID 28514442, 33961781]; INSIG1 (BioGRID) [PMID 33961781]; ITFG1 (BioGRID) [PMID 25437307]; JUN (BIND/IntAct) [PMID 15546613, 15688015, 25609649]; JUND (BIND) [PMID 15688015]; KCNMA1 (HPRD) [PMID 15251455]; KIAA0408 (BioGRID) [PMID 33961781]; KIF2A (BioGRID) [PMID 34079125]; KLK12 (BioGRID) [PMID 33961781]; MAP1B (HPRD) [PMID 11002287]; MAP1LC3A (IntAct/BioGRID/HPRD) [PMID 2470876, 20562859]; MAP1LC3B (IntAct/BioGRID) [PMID 18083104, 20562859, 31006538, 35271311]; MAPRE3 (BioGRID) [PMID 34079125]; MAPT (IntAct) [PMID 35063084]; MYC (IntAct) [PMID 21150319]; NAA40 (BioGRID) [PMID 33916271]; NTRK1 (BioGRID) [PMID 25921289]; NUFIP1 (IntAct/BioGRID) [PMID 28514442, 33961781]; NXF1 (HPRD) [PMID 16014633]; NXF2 (HPRD) [PMID 16014633]; NXF2B (HPRD) [PMID 16014633]; OGT (BioGRID) [PMID 32994395]; OR13C3 (BioGRID) [PMID 33961781]; PFN1 (BioGRID) [PMID 34079125]; PLEC (IntAct/BioGRID) [PMID 30021884].
MAP1A interacts with PML (BioGRID) [PMID 34795231]; POLR2A (BIND) [PMID 15899964]; PRECSIT (BioGRID) [PMID 33961781]; PRKAG2 (BioGRID) [PMID 20562859]; PRKN (BioGRID) [PMID 35256949]; RAF1 (IntAct) [PMID 35044719]; RAPGEF3 (HPRD) [PMID 15202935]; RAPGEF4 (HPRD) [PMID 15202935]; RBL2 (BIND) [PMID 15525513]; RECQL4 (BioGRID) [PMID 29229926]; RHOB (IntAct/BioGRID) [PMID 18056259, 19637314]; SFN (IntAct/BioGRID) [PMID 35044719]; SLU7 (BioGRID) [PMID 33961781]; SOX2 (BioGRID) [PMID 34732716]; SPCS1 (BioGRID) [PMID 33961781]; SPP1 (BioGRID) [PMID 22779921]; SREK1IP1 (IntAct/BioGRID) [PMID 28514442, 33961781]; STAU1 (BioGRID) [PMID 36232890]; STK38L (IntAct) [PMID 30108113]; TAF1 (BIND) [PMID 15899964, 15988478]; TAS2R31 (BioGRID) [PMID 33961781]; TFCP2 (IntAct) [PMID 20195357]; TP63 (IntAct/BioGRID) [PMID 20085233]; TRAF3IP1 (IntAct/BioGRID) [PMID 20391533]; TRAPPC6B (BioGRID) [PMID 33961781].
MAP1A interacts with TRIM28 (BioGRID) [PMID 29955894]; TRIM36 (BioGRID) [PMID 34079125]; TRIM37 (BioGRID) [PMID 32908313]; TRIM67 (BioGRID) [PMID 36215168]; TUBA4A (HPRD) [PMID 9593747]; TUBB (HPRD) [PMID 11278895]; UPF2 (BioGRID/HPRD) [PMID 15231747]; VASP (BioGRID) [PMID 34079125]; VIRMA (BioGRID) [PMID 29507755]; WEE2-AS1 (BioGRID) [PMID 36168628]; ZBTB44 (BioGRID) [PMID 33961781].